# regulation of hyaluronan biosynthetic process

Organism: Rattus norvegicus
Source: Gene Ontology annotations
Aspect: biological process
Evidence codes: ISO sequence orthology

Any process that modulates the frequency, rate or extent of hyaluronan biosynthetic process.

Genes annotated directly (1):
- Smpd3 (sphingomyelin phosphodiesterase 3): acts upstream of or within, ISO

Further genes annotated to more specific terms (8):
Ap2a1 Egf Tgfb1 Has2 Pdgfb Nfkb1 Cltc Ptger4

Identifier: GO:1900125
Synonyms: regulation of hyaluronan anabolism; regulation of hyaluronan biosynthesis; regulation of hyaluronan formation; regulation of hyaluronan synthesis
Parent terms: is a regulation of polysaccharide biosynthetic process
Regulates: regulates hyaluronan biosynthetic process
Child terms with annotated genes: negative regulation of hyaluronan biosynthetic process (4); positive regulation of hyaluronan biosynthetic process (5)
